Phenotype: abnormal sebocyte differentiation
Species: Mus musculus
Database: Mouse Genome Informatics, Mammalian Phenotype annotations of single-gene genotypes
Description: abnormal formation or arrest of differentiation of the sebum-producing epithelial cells of the sebaceous glands that release their content by rupture of the cell membrane and cellular degradation; these cells are most commonly found in the skin in association with hair follicles (forming the pilosebaceous unit), where they arise from hair follicle keratinocytes, but there are also sebaceous glands not associated with a hair follicle; the latter have special functions as secretion of pheromones or corneal protection; sebocyte differentiation is defined by increasing accumulation of lipid droplets, the major component of sebum
Identifier: MP:0013376
Synonyms: abnormal acinar cell of sebaceous gland differentiation; abnormal sebaceous epithelial cell differentiation
Parent terms: is a abnormal sebocyte morphology; is a abnormal skin adnexa development

Genes whose perturbation gives this phenotype (2):
- Krt10 (keratin 10): Krt10<tm2Tmm>/Krt10<tm2Tmm> PMID:15679119
- Far2 (fatty acyl CoA reductase 2): Far2<tm2b(KOMP)Wtsi>/Far2<tm2b(KOMP)Wtsi> PMID:30372477
